microRNA set: GO0042405 nuclear inclusion body
Species: Homo sapiens
Database: miEAA, miRWalk GO mature

microRNAs (23):
- hsa-miR-101-3p
- hsa-miR-125a-5p
- hsa-miR-125b-5p
- hsa-miR-130a-3p
- hsa-miR-132-3p
- hsa-miR-186-5p
- hsa-miR-192-5p
- hsa-miR-19a-3p
- hsa-miR-19b-3p
- hsa-miR-215-5p
- hsa-miR-221-3p
- hsa-miR-26b-5p
- hsa-miR-30a-5p
- hsa-miR-32-5p
- hsa-miR-320a-3p
- hsa-miR-335-5p
- hsa-miR-340-5p
- hsa-miR-590-3p
- hsa-miR-615-3p
- hsa-miR-877-3p
- hsa-miR-92a-3p
- hsa-miR-93-5p
- hsa-miR-96-5p
